positive regulation of dendrite development
Homo sapiens, Harmonizome dataset GO Biological Process Annotations 2015

Any process that activates or increases the frequency, rate or extent of dendrite development. (Gene Ontology, GO_1900006)

Link: http://amigo.geneontology.org/amigo/term/GO:1900006
Set type: biological process

Genes (43):
ANAPC2, PTPRD, ILK, IL1RAPL1, IL2, RELN, NLGN1, NUMBL, CDKL5, CAPRIN1, SHANK3, CRP, LRP8, CUX2, NEURL1, CAPRIN2, EPHA4, CAMK2B, CUL7, OBSL1, VLDLR, FBXW8, DAB2IP, PALM, SEZ6,
ACTR3, SMAD1, GPRASP3, SS18L1, CAMK1, CUX1, CPEB3, CDKL3, BMP5, COBL, LPAR1, SHANK1, APOE, BMP7, ITPKA, PAK3, PACSIN1, PSEN1
